Compound: Kinome_3677
Species: Homo sapiens
Database: DSigDB
Evidence: kinase inhibitor profiling, Roche panel

Targets (4):
- MAPK14 (mitogen-activated protein kinase 14): Ki 0.251189 nM
- PRKD2 (protein kinase D2): Ki 6.30957 nM
- MAPK10 (mitogen-activated protein kinase 10): Ki 6.30957 nM
- PRKD3 (protein kinase D3): Ki 7.94328 nM
